Organism: Homo sapiens
Source: DSigDB
Evidence: PubChem bioassay activity

Targets (1):
- AR (androgen receptor): Potency 29.8493 uM

Compound: Polaprezinc
